Organism: Homo sapiens
Source: GeneSigDB
Tissue: Breast
Study organism: Human
Platform: multiple platforms
Source paper: PMID 17213801, RADsensitive1

Genes (20):
- RGL2 (ral guanine nucleotide dissociation stimulator like 2)
- ATP6V0B (ATPase H+ transporting V0 subunit b)
- PPP2R1A (protein phosphatase 2 scaffold subunit Aalpha)
- GPI (glucose-6-phosphate isomerase)
- KRT8 (keratin 8)
- ATP6V0C (ATPase H+ transporting V0 subunit c)
- TUBB4B (tubulin beta 4B class IVb)
- PFKL (phosphofructokinase, liver type)
- CTSA (cathepsin A)
- YWHAB (tyrosine 3-monooxygenase/tryptophan 5-monooxygenase activation protein beta)
- GOT1 (glutamic-oxaloacetic transaminase 1)
- TOM1 (target of myb1 membrane trafficking protein)
- TSPAN1 (tetraspanin 1)
- ALDOA (aldolase, fructose-bisphosphate A)
- DHCR7 (7-dehydrocholesterol reductase)
- ATP6AP1 (ATPase H+ transporting accessory protein 1)
- ATP6V1F (ATPase H+ transporting V1 subunit F)
- MIF (macrophage migration inhibitory factor)
- PPP4C (protein phosphatase 4 catalytic subunit)
- PAFAH1B3 (platelet activating factor acetylhydrolase 1b catalytic subunit 3)

Signature: Breast_Creighton07_20genes_RADsensitive
Table 1 Genes induced by Akt in transgenic mice and positively correlated with Akt in human breast tumors (van de Vijver  Wang and Miller datasets) (Sensitive data) RAD001-sensitive 
